Organism: Homo sapiens
Source: Harmonizome dataset Sanger Dependency Map Cancer Cell Line Proteomics
Set type: cell line
Association: gene-cell line associations by differential expression of genes across cell lines
Measurement: protein expression by mass spectrometry

Higher abundance (99):
- CFDP1 (chromatin remodeling protein CFDP1)
- RAVER1 (ribonucleoprotein, PTB binding 1)
- PCYT2 (phosphate cytidylyltransferase 2, ethanolamine)
- LSM4 (LSM4 homolog, U6 small nuclear RNA and mRNA degradation associated)
- CBFA2T3 (CBFA2/RUNX1 partner transcriptional co-repressor 3)
- DNAAF5 (dynein axonemal assembly factor 5)
- ANK1 (ankyrin 1)
- STAT5A (signal transducer and activator of transcription 5A)
- FRG1 (FSHD region gene 1)
- PTBP2 (polypyrimidine tract binding protein 2)
- UBE2I (ubiquitin conjugating enzyme E2 I)
- MTMR12 (myotubularin related protein 12)
- DCTPP1 (dCTP pyrophosphatase 1)
- GINS3 (GINS complex subunit 3)
- MCM3 (minichromosome maintenance complex component 3)
- PSMC6 (proteasome 26S subunit, ATPase 6)
- BID (BH3 interacting domain death agonist)
- DCK (deoxycytidine kinase)
- PPIP5K2 (diphosphoinositol pentakisphosphate kinase 2)
- DRG1 (developmentally regulated GTP binding protein 1)
- TRAPPC3 (trafficking protein particle complex subunit 3)
- CMBL (carboxymethylenebutenolidase homolog)
- TK1 (thymidine kinase 1)
- FAM91A1 (family with sequence similarity 91 member A1)
- RPUSD2 (RNA pseudouridine synthase domain containing 2)
- MCMBP (minichromosome maintenance complex binding protein)
- PTP4A2 (protein tyrosine phosphatase 4A2)
- NAA50 (N-alpha-acetyltransferase 50, NatE catalytic subunit)
- UCK2 (uridine-cytidine kinase 2)
- NSMCE2 (NSE2 SUMO ligase component of SMC5/6 complex)
- RHOA (ras homolog family member A)
- UROD (uroporphyrinogen decarboxylase)
- HDAC7 (histone deacetylase 7)
- MFF (mitochondrial fission factor)
- PUF60 (poly(U) binding splicing factor 60)
- GSS (glutathione synthetase)
- TFRC (transferrin receptor)
- UBE2L3 (ubiquitin conjugating enzyme E2 L3)
- BLVRA (biliverdin reductase A)
- TATDN1 (TatD DNase domain containing 1)
- ESD (esterase D)
- CSF3 (colony stimulating factor 3)
- HERC4 (HECT and RLD domain containing E3 ubiquitin protein ligase 4)
- PNRC1 (proline rich nuclear receptor coactivator 1)
- BNC1 (basonuclin zinc finger protein 1)
- GSTO1 (glutathione S-transferase omega 1)
- USP15 (ubiquitin specific peptidase 15)
- ELF2 (E74 like ETS transcription factor 2)
- MORC4 (MORC family CW-type zinc finger 4)
- ZNF787 (zinc finger protein 787)
- UMPS (uridine monophosphate synthetase)
- ABHD14B (abhydrolase domain containing 14B)
- HGH1 (HGH1 cochaperone)
- DIAPH1 (diaphanous related formin 1)
- AK2 (adenylate kinase 2)
- AHCY (adenosylhomocysteinase)
- SF3A3 (splicing factor 3a subunit 3)
- SUMO1 (small ubiquitin like modifier 1)
- PTP4A1 (protein tyrosine phosphatase 4A1)
- SNRPE (small nuclear ribonucleoprotein polypeptide E)
- HSPG2 (heparan sulfate proteoglycan 2)
- SCEL (sciellin)
- KIAA1143 (KIAA1143)
- SEPHS2 (selenophosphate synthetase 2)
- BMP2K (BMP2 inducible kinase)
- CMPK2 (cytidine/uridine monophosphate kinase 2)
- EIF2S3 (eukaryotic translation initiation factor 2 subunit gamma)
- COPD2
- SRSF5 (serine and arginine rich splicing factor 5)
- CRKL (CRK like proto-oncogene, adaptor protein)
- KMT2B (lysine methyltransferase 2B)
- GEMIN8 (gem nuclear organelle associated protein 8)
- NASP (nuclear autoantigenic sperm protein)
- OSGEP (O-sialoglycoprotein endopeptidase)
- PCMT1 (protein-L-isoaspartate (D-aspartate) O-methyltransferase)
- CNRIP1 (cannabinoid receptor interacting protein 1)
- GTF3C5 (general transcription factor IIIC subunit 5)
- ATAD2 (ATPase family AAA domain containing 2)
- MTSS1 (MTSS I-BAR domain containing 1)
- LIG1 (DNA ligase 1)
- MPP1 (MAGUK p55 scaffold protein 1)
- SFXN3 (sideroflexin 3)
- APEH (acylaminoacyl-peptide hydrolase)
- ZHX1 (zinc fingers and homeoboxes 1)
- GMPR (guanosine monophosphate reductase)
- PPM1G (protein phosphatase, Mg2+/Mn2+ dependent 1G)
- ACTA2 (actin alpha 2, smooth muscle)
- HAT1 (histone acetyltransferase 1)
- DCUN1D1 (defective in cullin neddylation 1 domain containing 1)
- MINPP1 (multiple inositol-polyphosphate phosphatase 1)
- CTNNBL1 (catenin beta like 1)
- SHROOM3 (shroom family member 3)
- PPIH (peptidylprolyl isomerase H)
- LOC105375230 (uncharacterized LOC105375230)
- RPIA (ribose 5-phosphate isomerase A)
- KIF2C (kinesin family member 2C)
- POLD2 (DNA polymerase delta 2, accessory subunit)
- MCM5 (minichromosome maintenance complex component 5)
- MAPK15 (mitogen-activated protein kinase 15)

Lower abundance (98):
ZFC3H1, TMED4, VAPB, ISG20L2, NCBP1, PAH, EPN3, LOC100131795, CFL2, NUP98, HMGCL, NR1I3, STX12, RIGI, EDEM3, LMAN2L, SYVN1, DNAJC10, SIRT2, PKIG, B3GAT3, IGHD, SPTAN1, SDF2, C19orf53,
EVC2, SDR39U1, SIRT3, TADA2B, SLC25A11, PAPOLG, MRS2, MTMR6, BCAP29, PREPL, SCPEP1, CD99L2, POMK, GOLGA5, AFTPH, TECR, AZU1, SMURF1, PEX3, SACK1G, RALGAPB, MTCH1, AHSG, TAF6, JADE3,
SMG8, ACOT8, RABAC1, FABP5P11, ANXA5, HSPBAP1, POLG2, HDHD3, PARP9, DPM3, CCDC97, TPD52L1, ALDH7A1, PLXNB2, CXCL11, SLC7A3, GOLGA2, SUPT4H1, PCYOX1L, FAM8A1, MYO1D, HOXA10, SUGP2, CHST14, GPSM1,
RAB39A, DGKA, RNF167, VPS45, PROCR, TM9SF2, LIMD2, HLA-DPA1, UACA, POFUT2, ACBD7, HSDL2, H2AC3P, SFT2D3, TMEM106B, NUDT12, TMEM11, DOCK8, LLGL2, ZBTB40, GNG12, BPGM, GALNT6

Gene set: JURL-MK1
cell line derived from Chronic Myelogenous Leukemia Tumour (Cell Model Passports, SIDM01015)
Link: https://cellmodelpassports.sanger.ac.uk/passports/SIDM01015
